GO term: nucleoside phosphate catabolic process
Species: Mus musculus
Database: Gene Ontology annotations
Description: The chemical reactions and pathways resulting in the breakdown of a nucleoside phosphate.
Identifier: GO:1901292
Synonyms: nucleoside phosphate breakdown; nucleoside phosphate catabolism; nucleoside phosphate degradation
Parent terms: is a nucleoside phosphate metabolic process; is a nucleobase-containing compound catabolic process; is a organophosphate catabolic process
Child terms with annotated genes: nucleoside monophosphate catabolic process (26); nucleoside diphosphate catabolic process (73); purine nucleoside triphosphate catabolic process (5); pyrimidine nucleoside triphosphate catabolic process (3); nucleotide catabolic process (130); ribonucleoside triphosphate catabolic process (7); coenzyme A catabolic process (7); fatty-acyl-CoA catabolic process (8); acetyl-CoA catabolic process (4); succinyl-CoA catabolic process (3); malonyl-CoA catabolic process (4)
Aspect: biological process
Evidence codes: IEA electronic annotation; ISO sequence orthology

Genes annotated directly (1):
- Nudt15 (nudix hydrolase 15): involved in, IEA; ISO

Further genes annotated to more specific terms (149):
- Nudt4 (nudix hydrolase 4)
- Hk1 (hexokinase 1)
- Pde7b (phosphodiesterase 7B)
- Acat1 (acetyl-Coenzyme A acetyltransferase 1)
- Eno4 (enolase 4)
- Hk2 (hexokinase 2)
- Pde4b (phosphodiesterase 4B, cAMP specific)
- Dpyd (dihydropyrimidine dehydrogenase)
- Pklr (pyruvate kinase liver and red blood cell)
- Pgam2 (phosphoglycerate mutase 2)
- Gapdhrt (glyceraldehyde-3-phosphate dehydrogenase, retrotransposed)
- Parp14 (poly (ADP-ribose) polymerase family, member 14)
- Gapdhrt2 (glyceraldehyde-3-phosphate dehydrogenase, retrotransposed 2)
- Entpd5 (ectonucleoside triphosphate diphosphohydrolase 5)
- Xpo4 (exportin 4)
- Nt5c1a (5'-nucleotidase, cytosolic IA)
- Nudt7 (nudix hydrolase 7)
- Pnp (purine-nucleoside phosphorylase)
- Gck (glucokinase)
- Mfsd8 (major facilitator superfamily domain containing 8)
- Eno2 (enolase 2, gamma neuronal)
- Aldoa (aldolase A, fructose-bisphosphate)
- Art2b (ADP-ribosyltransferase 2b)
- Enpp5 (ectonucleotide pyrophosphatase/phosphodiesterase 5)
- Nt5c2 (5'-nucleotidase, cytosolic II)
- Mmut (methylmalonyl-Coenzyme A mutase)
- Nudt11 (nudix hydrolase 11)
- Gpi1 (glucose-6-phosphate isomerase 1)
- Vcp (valosin containing protein)
- Nt5e (5' nucleotidase, ecto)
- Pfkfb4 (6-phosphofructo-2-kinase/fructose-2,6-biphosphatase 4)
- Khk (ketohexokinase)
- Entpd1 (ectonucleoside triphosphate diphosphohydrolase 1)
- Upp2 (uridine phosphorylase 2)
- Nudt5 (nudix hydrolase 5)
- Pgk2 (phosphoglycerate kinase 2)
- Dpys (dihydropyrimidinase)
- Gale (galactose-4-epimerase, UDP)
- Dctpp1 (dCTP pyrophosphatase 1)
- Pde4a (phosphodiesterase 4A, cAMP specific)
- Nudt12 (nudix hydrolase 12)
- Galk1 (galactokinase 1)
- Ampd3 (adenosine monophosphate deaminase 3)
- Entpd3 (ectonucleoside triphosphate diphosphohydrolase 3)
- Pde9a (phosphodiesterase 9A)
- Entpd4 (ectonucleoside triphosphate diphosphohydrolase 4)
- Foxk1 (forkhead box K1)
- Pgam1 (phosphoglycerate mutase 1)
- Dnph1 (2'-deoxynucleoside 5'-phosphate N-hydrolase 1)
- Hkdc1 (hexokinase domain containing 1)
- Nt5c3 (5'-nucleotidase, cytosolic III)
- Foxk2 (forkhead box K2)
- Gpr87 (G protein-coupled receptor 87)
- Pfkp (phosphofructokinase, platelet)
- Pde1a (phosphodiesterase 1A, calmodulin-dependent)
- Dut (deoxyuridine triphosphatase)
- Sirt6 (sirtuin 6)
- Abcd1 (ATP-binding cassette, sub-family D member 1)
- Gapdhs (glyceraldehyde-3-phosphate dehydrogenase, spermatogenic)
- Acot2 (acyl-CoA thioesterase 2)
- Aldob (aldolase B, fructose-bisphosphate)
- Ucp2 (uncoupling protein 2 (mitochondrial, proton carrier))
- Hspa12a (heat shock protein family A (Hsp70) member 12A)
- Fkrp (fukutin related protein)
- Cnp (2',3'-cyclic nucleotide 3' phosphodiesterase)
- Nt5m (5',3'-nucleotidase, mitochondrial)
- Ncf2 (neutrophil cytosolic factor 2)
- Nme1 (NME/NM23 nucleoside diphosphate kinase 1)
- Entpd7 (ectonucleoside triphosphate diphosphohydrolase 7)
- Upp1 (uridine phosphorylase 1)
- Entpd2 (ectonucleoside triphosphate diphosphohydrolase 2)
- Mttp (microsomal triglyceride transfer protein)
- Pfkfb1 (6-phosphofructo-2-kinase/fructose-2,6-biphosphatase 1)
- Cant1 (calcium activated nucleotidase 1)
- Hprt1 (hypoxanthine phosphoribosyltransferase 1)
- Ep300 (E1A binding protein p300)
- Pde7a (phosphodiesterase 7A)
- Nudt16 (nudix hydrolase 16)
- Lipa (lipase A, lysosomal acid type)
- Enpp1 (ectonucleotide pyrophosphatase/phosphodiesterase 1)
- Sarm1 (sterile alpha and HEAT/Armadillo motif containing 1)
- Pde5a (phosphodiesterase 5A, cGMP-specific)
- Gnat1 (G protein subunit alpha transducin 1)
- Itpa (inosine triphosphatase (nucleoside triphosphate pyrophosphatase))
- Eno3 (enolase 3, beta muscle)
- Nt5el (5' nucleotidase, ecto-like)
- Pfkfb2 (6-phosphofructo-2-kinase/fructose-2,6-biphosphatase 2)
- Urah (urate (5-hydroxyiso-) hydrolase)
- Nudt17 (nudix hydrolase 17)
- Bcl2l13 (BCL2 like 13)
- Aldoart2 (aldolase 1 A, retrogene 2)
- Nnmt (nicotinamide N-methyltransferase)
- Fabp1 (fatty acid binding protein 1, liver)
- Nudt10 (nudix hydrolase 10)
- Pde4d (phosphodiesterase 4D, cAMP specific)
- Gda (guanine deaminase)
- Yap1 (yes-associated protein 1)
- Pde2a (phosphodiesterase 2A, cGMP-stimulated)
- Nudt8 (nudix hydrolase 8)
- Hddc2 (HD domain containing 2)
- Upb1 (ureidopropionase, beta)
- Tpi1 (triosephosphate isomerase 1)
- Entpd8 (ectonucleoside triphosphate diphosphohydrolase 8)
- Pgk1 (phosphoglycerate kinase 1)
- Fhit (fragile histidine triad gene)
- Adpgk (ADP-dependent glucokinase)
- Nudt9 (nudix hydrolase 9)
- Vnn1 (vanin 1)
- Pank4 (pantothenate kinase 4)
- Bpgm (2,3-bisphosphoglycerate mutase)
- Pfkl (phosphofructokinase, liver, B-type)
- Nt5c (5',3'-nucleotidase, cytosolic)
- Ran (RAN, member RAS oncogene family)
- Aldoc (aldolase C, fructose-bisphosphate)
- Gmpr2 (guanosine monophosphate reductase 2)
- Mpi (mannose phosphate isomerase)
- Ada (adenosine deaminase)
- Pde8a (phosphodiesterase 8A)
- Alpi (alkaline phosphatase, intestinal)
- Nudt3 (nudix hydrolase 3)
- Acot7 (acyl-CoA thioesterase 7)
- Nt5c1b (5'-nucleotidase, cytosolic IB)
- Ncf1 (neutrophil cytosolic factor 1)
- Pde8b (phosphodiesterase 8B)
- Pkm (pyruvate kinase, muscle)
- Pfkm (phosphofructokinase, muscle)
- Hk3 (hexokinase 3)
- Nudt18 (nudix hydrolase 18)
- Mlycd (malonyl-CoA decarboxylase)
- Gapdh (glyceraldehyde-3-phosphate dehydrogenase)
- Entpd6 (ectonucleoside triphosphate diphosphohydrolase 6)
- Rasl2-9 (RAS-like, family 2, locus 9)
- Eno1 (enolase 1, alpha non-neuron)
- Fitm2 (fat storage-inducing transmembrane protein 2)
- Nudt19 (nudix hydrolase 19)
- Aox1 (aldehyde oxidase 1)
- Pfkfb3 (6-phosphofructo-2-kinase/fructose-2,6-biphosphatase 3)
- Urad (ureidoimidazoline (2-oxo-4-hydroxy-4-carboxy-5) decarboxylase)
- Xdh (xanthine dehydrogenase)
- Tymp (thymidine phosphorylase)
- Col6a1 (collagen, type VI, alpha 1)
- Tkfc (triokinase, FMN cyclase)
- Pde10a (phosphodiesterase 10A)
- Pde4c (phosphodiesterase 4C, cAMP specific)
- Uox (urate oxidase)
- Hint1 (histidine triad nucleotide binding protein 1)
- Galt (galactose-1-phosphate uridyl transferase)
- Samhd1 (SAM domain and HD domain, 1)
- Cda (cytidine deaminase)
